GO term: netrin receptor binding
Species: Sus scrofa
Database: Gene Ontology annotations
Description: Binding to a netrin receptor.
Identifier: GO:1990890
Parent terms: is a signaling receptor binding
Aspect: molecular function
Evidence codes: IEA electronic annotation

Genes annotated directly (2):
- DSCAM (DS cell adhesion molecule): enables, IEA
- TUBB3 (tubulin beta 3 class III): enables, IEA
